Gene list: alpha-glucosidase activity
Species: Homo sapiens
Database: Harmonizome dataset GO Molecular Function Annotations 2025
Description: Catalysis of the hydrolysis of terminal, non-reducing alpha-linked alpha-D-glucose residue with release of alpha-D-glucose. (Gene Ontology, GO_0090599)
Link: http://amigo.geneontology.org/amigo/term/GO:0090599
Set type: molecular function
Association: gene-molecular function associations from curated gene annotations
Measurement: association by literature curation

Genes (8):
MGAM, GANC, MGAM2, GANAB, PMEL, AGL, GAA, MOGS
